Gene list: PRMT1
Species: Homo sapiens
Database: Harmonizome dataset Pathway Commons Protein-Protein Interactions
Description: protein arginine methyltransferase 1. This gene encodes a member of the protein arginine N-methyltransferase (PRMT) family. Post-translational modification of target proteins by PRMTs plays an important regulatory role in many biological processes, whereby PRMTs methylate arginine residues by transferring methyl groups from S-adenosyl-L-methionine to terminal guanidino nitrogen atoms. The encoded protein is a type I PRMT and is responsible for the majority of cellular arginine methylation activity. Increased expression of this gene may play a role in many types of cancer. Alternatively spliced transcript variants encoding multiple isoforms have been observed for this gene, and a pseudogene of this gene is located on the long arm of chromosome 5. [provided by RefSeq, Dec 2011] (NCBI Entrez Gene Database, 3276)
Link: http://www.ncbi.nlm.nih.gov/gene/3276
Set type: interacting protein
Association: protein-protein associations from low-throughput or high-throughput protein-protein interaction data
Measurement: association by data aggregation

Genes (2064):
PIK3R2 CALCOCO2 ERH RRP12 TASOR2 ATAD1 HEATR3 ZNF326 SCN5A TUBB2A IQGAP1 PLRG1 MOGS EIF3I MRPL9 RUVBL2 EIF5 TJP2 MET PHGDH LGALS7B LUC7L2 SNX27 NOLC1 GSK3B
RACK1 KPNA1 SEC16A C1orf35 STK38 TRIP11 EEF1E1 SAR1A OTULINL UBA7 MRPS26 PMVK GNAS POLR3A SON DECR1 EIF4A1 POLR3C H1-10 FNIP1 RBM4B ARCN1 EEF1D COPS7B SF3B4
DCAF16 GALK1 TPR ALYREF CSTF3 SCFD2 CTSD WBP2 ZC3H18 VAMP8 PIP4K2A NCSTN HSP90AA2P PKN1 HP1BP3 TK1 PPID HYOU1 PRKAG2 UPF2 PSMC1 TCERG1 CYP4Z2P HSP90AB4P S100A10
AIMP2 CDC23 NUDT21 ABT1 UFL1 SDC2 CARM1 LMAN2 ZNF451 RNPC3 RPL13A TGM3 PGK1 NFKB1 UBA5 FUBP1 SLC25A24 MACROD1 RBBP7 DDOST KLF16 AGBL1 PFKFB3 NAA15 EXOC5
PSMB1 TAGLN2 CCT6A WDR45B DES WDR62 SLC25A12 IPO9 TMEM214 ACTL6A CDK13 STK33 SLC7A5 MELK DYNC1LI1 PSMD14 ABCF1 RBM22 RPL10L RBM42 DSC1 ARHGEF1 SDHA KEAP1 MARK4
PLS3 CAD ARPC3 CD2AP GSTP1 ADAMTSL4 KRT6C FAM9A TRA2B PIM1 PDCD6IP CALM1 CNOT10 DDX5 SRPRB YTHDC2 DCTN2 RPL38 SLTM MRPS23 DNM3 PLAA AP2A1 MPO STRBP
H2AC25 EXOSC6 KRT35 NQO1 DNAJA1 NDUFB8 PTRH2 POLRMT BMS1 PPT1 VARS2 CBL RPL6 PDHA1 NELFE VASP TFPI RAB39A HBG2 ESF1 SF3B5 LANCL1 STAT1 PEG10 TUBAL3
MAPRE1 C18orf32 GABARAP ATG16L1 PRPF31 IPO4 SF3A3 HADHA ACTA2 DDX18 SRSF1 RPA1 CCNL2 CDK11B RPS25 RPN1 POP4 NT5C NRIP1 HAGHL RPL15 SCAP SYNCRIP APOBEC3C YTHDC1
CACYBP ASF1A HNRNPUL1 COL8A1 AUH DHX30 FBXO22 DLD DNAJA2 HEXIM2 AHNAK OPLAH USP15 CAP1 CRKL KIDINS220 VPS28 CALR TANK QKI PYGL EPDR1 EP300 STK4 GPATCH4
PRC1 MRPS15 NQO2 RO60 FLG2 HSP90AB2P PRKAB1 ASF1B ILKAP SCAF11 CSNK1A1L PNN TRIM21 S100A9 RPS6KA6 WDR41 PTBP3 NAP1L1 DDX21 AHSA1 HABP4 EZR POLR1B ATP2B2 RPL34
DCD U2AF1 IGHM FMR1 SEC22B LYPLA1 CORO7 CALML5 SRSF6 TBC1D15 SRSF10 GPC4 MRTO4 POLR2C SRP19 TYMS PRRC2C LRRC15 FKBP5 ATP6V1B2 UHRF1 ZYX ITGB4 SMARCC1 SAP18
MYBBP1A RPL10A DDX23 NCKAP1L CCAR1 MRPL12 MARS1 PBXIP1 HSPA5 IST1 GSTO1 SERPINB13 LARP1B HPRT1 IGF2BP1 SUGT1 PSMC6 POLR1A DDX3X TRMT6 NUAK1 RELA MAPK14 SSBP1 LRRC8C
RBM15 PTPN23 AKR7A2 SNCA RAB10 HIP1R RPS6KA1 ILF2 PLK1 MRPL22 UBB SH3GL1 NCBP1 NAPG HSP90AA4P TSLIG1 ACOT13 RRP1 PPA1 TUT4 RAB33B STK10 NDUFV2 MIEN1 AFDN
DUS3L MRPL11 SEC63 NIPSNAP2 TF RBM10 HDAC6 AGFG1 RPP38 ITGB2 RPTN H2AZ2 PDXK GNAI3 TOPBP1 PHF5A CCT7 KTN1 SF3A1 NSUN2 ATP1A2 ACTR2 CNOT1 SMAP2 NBR1
NEDD4 COA5 APOBEC3B ILF3 TOX4 SMARCA4 PSMA1 AZI2 DNAJC10 EIF3H CYRIA SNRPC KRT33B HEATR1 THRAP3 DNAJC13 KRT6A COPA NONO ACTN3 ARL1 CDK11A RPS19BP1 PLS1 ATL3
PFKL EML4 EXOSC3 GTF2B RPL23A COPG1 RPL37A TCOF1 NAP1L4 ESR1 MYH10 CKAP5 RTCA LARS1 PCBD1 KRT77 CLTC PIP4K2B ZCCHC3 SARS1 POLD2 RNH1 ELMO2 PLOD1 VCAM1
KARS1 MCM6 APOE PSMA4 PPP1CA SF3B1 YWHAH HOXA9 WDR6 PECR ACLY UBE3C MSN SUPV3L1 TCP1 MCM5 BRIX1 H2BC21 FXR1 FBRSL1 RAC3 PRKDC MVP NUP93 PSMD4
RAB5C XRCC6 IMMT RPL19 RABGGTB DDX6 CUL3 TRA2A PRKACB XPO7 LGALS3BP P4HB COLGALT1 MPP1 SAMHD1 MEMO1 AMPD1 RPS3A CARD9 XRCC4 DDX50 DRG1 IMPDH2 EEF1A1 PLCD3
H1-3 HEY1 USF1 RPL8 SMARCAL1 USP10 SAG PARP1 TTC9C SLC25A3 MKI67 POLR2I ARHGEF7 H2AC20 CYFIP1 LYPLA2 ASCC3 YWHAB DAP3 IKBKB PRPF4 EIF3C NOP10 TUBB6 TRMT61A
LSM1 MDP1 WDR48 KRT75 H1-4 FBL INPPL1 PDCD7 LAMA5 PDPK1 GRHL3 SNRNP200 MARK1 XPO1 AXIN1 HNRNPH1 RPLP1 SET SIPA1 PSMD2 ERGIC3 GSN NUP214 PPIE NARS1
PAIP2 VAT1 GIPC1 ACACA MTIF3 HS2ST1 CPT1A TSR2 DCAF7 EIF3D LSM2 CSNK2B NIPSNAP1 CHTOP TRIP13 GPI NOP2 RPS24 UFM1 RCC1 UBR4 DYNLL1 RPS13 STK3 EIF1B
ETF1 RPS4Y1 SPSB1 ATP2A3 CLIC1 CCNT1 RPL27A MRPS18B SKA3 RAC2 MTHFD1 RAD50 CYRIB RANGAP1 PRPS2 SERPINE1 COL1A1 GFAP RAMAC DSG4 EIF2AK4 IVNS1ABP CANX MYO1C HNRNPL
TMED10 ATP6V1G2 MATR3 CHCHD3 LCP1 MCM7 BCAS2 RPL4 PRPF8 RAB1A MPG ALPG IKBIP SEC23B MAP7D2 SUMO2 HNF4A PACS1 ACP1 GPATCH2L PRMT5 PCNA NCK2 LEO1 ZNRD2
NARS2 PSMD1 AIMP1 COPB1 DKC1 POLR2E COASY FLNB GLUD1 RFC5 SNRNP35 GPATCH8 MRPS28 SCAF4 ARL8B MARK3 UBA52 ABL1 PRR4 RPS8 GRB7 ANXA2 CCDC86 RAN ESS2
PDCD10 MRM1 NUP205 TIAL1 PCMT1 VPS72 ARHGEF6 SPTBN1 ALDOC SNU13 H1-2 ANXA7 HIP1 CLPB SNRPB PSMC2 RPL12 CDC5L MRPS2 CAPNS1 SERPINB2 PSMD3 SMCHD1 RPL22 TRMT112
RPL21 IPO5 PKP3 VHL ACOX1 MTDH WDR26 YAF2 SF1 SREK1 SMARCB1 HBE1 CSNK1A1 BCKDHA SUZ12 NKTR WDR33 SMC4 EXOSC10 SPSB2 PRKCD ACTG2 HAT1 PPM1B NOP53
PSMG2 WASHC5 MYL4 PRPF38B SRI GTF2I DYNC1I2 HSPA1L ANP32B NDUFB4 SACK1D UBC UBAP2L PPM1A PSME3 SLC25A13 RPL27 CDK3 NELFB ATP5F1B DST CAND1 CNOT8 HNRNPC H3-3A
LAMB2 TGM2 PRPF19 PSMB3 BOLA2 GAPDH IGKV1-5 COX5B RPL36 NOA1 ZC3H4 RAC1 GTPBP4 FGF2 S100A11 EIF5A LGALS1 PSMC5 MPHOSPH10 BCR ZRANB2 ATG4B HDLBP DDRGK1 SF3B3
SUPT16H CCT2 VAPA GYG1 NUCLEOLIN TMPO FAR1 IDH2 S100A16 DAZAP1 BROX RPL26L1 SMURF1 YBX3 ATG7 XRN2 MCM2 TBK1 SMURF2 CCT5 NAA10 HBG1 RCC2 ARPC4 FARSB
PEG3 SRSF2 IK NME1 NCAPG SLC3A2 HACD3 RALY MAGOH CAPZA1 WDFY3 ATP1A1 ATP5MG RER1 LGMN BMP2K MAP1B AIFM1 H2BC11 EPB41 PSMD6 SFN USP39 RXRB RAB11B
H3-4 CHD4 KRT80 APRT SNRPG SMC2 RNMT EIF2S2 CNP SCCPDH YLPM1 HNRNPH3 CWC22 SUN2 TIA1 NR1I2 IRGQ CORO1C CCT8 RPL11 STAU1 RPRD1A MAP4 TERF1 DNAJC9
BYSL TTN ATP5PD UTP18 ALDH18A1 PIAS1 AP3B1 CTTN HMGB3 GPATCH2 MAP4K4 NSF TUFM CEP55 RPS2 GTPBP10 PTK2B MTFMT ELAVL1 BDH2 LDHB PRKCI ALAD PYM1 EIF4G3
EIF2AK2 XPO5 FHOD1 CLTA PSMA3 KIFBP CDK7 DHX15 TSLIG3B SGPL1 YWHAG RPS11 AP3D1 ATP1A3 HIRIP3 KIF5A BACH1 GAK EIF2S1 MED30 NOP16 EIF3M RAVER1 MYL12B MIF
GTF3C2 HSDL2 HDAC1 PLOD3 DCAF8 GTF3C5 PABPN1 GPC6 CBR3 EPPK1 FLYWCH1 HARS2 H1-1 DDX55 ATXN10 ACAT1 DBN1 COPRS RPL17 PUM3 MRPS12 KIF2C ARPC5L MAZ ASNS
HSPE1 MYL6 ESD WDR36 HRNR CYCS DGAT2L7P H1-5 CDK2AP1 DDX27 STON2 RPL36A RPL24 RFC4 CPSF7 CLIC2 FUS NXF1 MRPS34 SSRP1 EIF3J KCNAB1 SCAF1 SF3B2 LASP1
USP9X RCBTB1 MRPL13 ALDH1L2 PRKACA TOMM34 CTNNAL1 DHX38 CDK2 ACTBL2 ANK2 DAB2 HOXC9 SERPINB3 POLDIP3 DNMT1 GNA13 GALE POLR1G LETM2 EIF3K WDR77 SLC25A5 TMEM160 RRS1
CCT3 SNRPD2 MYO1F KPNB1 MRPS16 RPL7 ITSN2 NDUFA2 SERPINH1 KYAT3 PSPH SCYL2 SACK1H CUL4A PSMB4 MOB1A OGDH CPSF1 MTRES1 ATP2A2 PPP2R2A RPL14 STX4 PNPLA6 FKBP8
SSB SPATS2L PGAM5 H2AC14 HNRNPU KRT5 ECH1 MSANTD4 AGO1 CAMK2D PIP4K2C RAB35 RPL29 HOXB9 PCBP1 ACOT9 AGL DDR1 CTPS1 SRSF9 KCNAB2 EIF3A LSM4 CAVIN3 NCOA1
CLK3 SNAP29 HMGB1 NIF3L1 ASAH1 HROB XRCC1 UBE2NL GSK3A PICALM MZT2B LRRC59 RPL23 RNF111 VARS1 RPL35A HNRNPH2 EHHADH FYTTD1 DDX56 CTNNA1 MYO18A RANBP6 NOL12 SEC31B
KIF5C TMED2 KCTD12 IFNAR1 GOLGB1 CSNK2A1 HSPA7 SRP14 DHX36 PRDX6 HSPG2 SPAG8 EEF1G APEX1 CAMK2G MTREX RAB7A GCN1 H2AC6 LMNB1 EDC4 PUS1 GNB1L HSPB1 IDS
RPS15A PSMA7 CAPN1 MCCC2 YY1 ILK DDX17 SNRPF SNW1 RPS29 ECPAS MRPS35 RBM34 RBM4 HTATSF1 BUB3 PTPN13 ACTN4 ARF1 GRK3 CLTCL1 ULK3 JUP SPECC1 ABCD1
PUF60 PSPC1 RPLP0 HDAC5 NDUFA9 GABARAPL2 HEBP1 TUBB4A RNPS1 ANKFY1 SEPTIN9 HSP90AA1 YIPF1 FLOT2 PAFAH1B2 TMC1 KIF5B STXBP2 RPS6KA4 LDHA CELF2 RPL26 RPS26 DOK7 DYNC1LI2
SRSF12 CNBP NSMAF HMMR ZC3H15 TNPO2 PDCD6 GNAT3 UQCRC2 IKBKG SYMPK ATP4A MAPK8 NOC3L EIF4B TNK2 KPNA2 ZNF787 KRT1 ZNF768 PNO1 TRIM33 SEPSECS RPL32 THBS1
HBZ CRNKL1 TSN TIMM50 NOP9 EIF4E LSM7 RAB8B MARCKS KMT2A RNPEP CKB CTSH NAPA LMNA RECQL GPRC5A CLIC5 CAPZA2 TRIM45 ZFR HMGB2 PFKP PABPC4 ATP5ME
TFG CPNE1 PRMT8 CTPS2 LUC7L H2AC4 FAM91A1 HIKESHI LSM6 ERLIN1 RPP30 RPS5 ARL2 NOP14 TNFRSF14 CDSN H2BC13 CSDE1 RCN2 NRDC ATP5F1D HPSE DHX8 CNOT11 NOC2L
DDX46 CAMSAP3 ACOT11 TRAP1 TRMT2A SQSTM1 RPS27 XRCC5 DOCK8 ATP2A1 PPIL1 THOC2 EIF3B ATG3 PRKAA2 TFRC GRWD1 EPN1 PPP1R12A PRKAA1 ALPP ALDH9A1 ANXA1 PPP2CA YES1
POLR2A RPL30 SCYL1 SLC27A2 DNAJC7 MAPK1 QARS RAP1B ME2 TAB1 EEF2 IDI1 DYNLL2 CSE1L RTRAF KRT31 RNF187 APOB TUBA1B FLCN DDX54 RPL10 POTEKP KHSRP DOK1
TP53 ACADM RBM27 RBM3 TBX6 LARP4 FTO U2SURP TKT RAP2B CWF19L1 TAF15 PFN1 MRPS27 MARK2 ARRB2 PRDX3 TUBA8 PPP2CB ARHGEF2 RPS17 KRT15 YBEY KRT10 OFCC1
TXN RBMXL2 RING1 PUM1 GRK2 SAP30BP PPP1CB BCLAF1 RBM28 RPL3 RRP1B CPSF2 CWC15 DLST UNC80 LYZ NCOA3 RANBP2 PSMD13 TNIK ST13 PDCD5 ENO1 MLST8 CDC42
POP5 TJP1 RNF2 UTRN SIK3 CHMP2A POLR2B SRSF5 EIF5A2 RPS21 VIM GTF2E1 MRPL41 H3C2 LRPPRC HSPD1 RSL1D1 NCOA7 ZC3H13 LRBA C4orf17 MACROH2A1 HOXC8 SNRNP40 ALDH1B1
PABPC1 DPF2 MDN1 MISP NDUFS3 GUCY2F SDAD1 RPLP2 SNRPD1 ARHGAP4 GABARAPL1 DGKE AFG3L2 HNRNPR RPS10 HSD17B10 ZMAT5 SURF4 EPRS1 H2AC21 PUS7 SOX15 NOMO1 PCGF5 TUBB4B
RPL18A YWHAZ NCK1 CIRBP GTSE1 PRDX4 FER RIF1 ASH2L DMAC2L KRT24 COIL PABPC3 MACF1 SLC25A1 TLN1 AQR SPR ANAPC10 OXR1 KHDRBS2 BUD23 CHAF1A GOLGA2 RBBP4
ESYT1 PRKAB2 METTL1 COMT DHCR24 NCOR1 NKAP PIGK DGKZ NUDT1 SNRNP27 AK2 SMC1A MAGOHB VPS26A SPTAN1 PPP2R1A NUDT16 NTPCR SNRNP70 RYBP SERPINB8 TBKBP1 TUBB1 TSLIG3A
THRB TMOD3 MSX1 H2AC13 HMGA1 KLB ZC3HAV1 CYP2C8 RPS20 IGF2BP2 MICU1 RPL18 NIP7 CYFIP2 SEC24B MSH2 GNL3 EMG1 ATP5F1A CHI3L1 NEFM GTF3C4 MOV10 VTA1 SAMM50
RBFOX2 DIAPH1 ITGAV LIN7A PRKCSH SRSF8 RBM19 MRPS17 LSM14A CCDC124 MRPL48 EIF4G1 FTSJ3 DGCR8 IGF2R ACIN1 RPS28 TRIM29 DNM1L IPO8 LRIF1 HARS1 ATXN2L VDAC2 CHMP4B
POLR1F EBNA1BP2 PHB2 RPL7A ITGA4 ACTG1 TRAF6 DHRS2 TMBIM4 VCP PKM STRAP ERLIN2 CORO1B LSG1 FGFBP1 HNRNPAB C1QBP DNAH1 VPS35 ASCC2 FSCN1 S100A8 PTCD3 ZMYM5
NRP1 RPS12 TNPO3 THUMPD1 UPF1 KRT85 NIBAN1 DHCR7 AKAP1 TUBB8 ZW10 EXOSC5 TNK1 SQOR AKR1C1 BAG6 CNN2 HKDC1 SRP9 FDFT1 POLR1C RBM17 NUMA1 PPARA RUVBL1
PPIH GARS1 PIN1 FANCE CSTB S100A7 IDH1 DAXX DARS1 SUB1 CAMKK2 TP53BP1 NCAPD3 NUP88 SAR1B PRDX1 CNOT3 AGO2 MRPL40 NOB1 EIF5B XPO4 LONP1 CHD3 HSPA6
LYAR EPB41L1 DDX28 RPN2 SYNE1 HSP90B1 AGRN IMP3 LIMA1 PARP4 DDX24 ATP2B1 ACSM3 PPL MSH6 WDR5 CAPN2 PDIA6 PLEC SLC1A3 HNRNPK DUT RDX VCL RPL5
EIF2S3 PDIA4 FASTKD2 FARP1 G6PD DNM1 GTPBP1 COXFA4 CDK4 GSTK1 DDX42 RPL13 AGPAT5 RTCB H4C6 KIF2A PA2G4 SLIRP SPIN3 GMPS SCRIB TMED9 HNRNPLL TOP2A PPP2R2B
HBA2 CSNK2A2 NOP56 SYK RPL35 TECR ANP32A PKP1 SRRT DDX47 ITGA5 MICU2 DPYSL2 RPSA GNL2 TBC1D2B GNAL PRPF3 DLAT HEXIM1 PURA PELP1 SEC61B GNL3L ATIC
POLD1 PTGES3 CAPZB ARRB1 YARS1 PDAP1 RAE1 PSMB5 NHP2 BTG2 SRSF7 KHDRBS3 CDC37 CCDC59 TOP1 LPCAT2 NME2 ANKHD1 ATP5F1C RPS18 API5 LIN7C SNX3 DDB1 GRIP1
FTSJ1 RPS14 MBD2 ACTR3 DSP PPP1R10 SND1 PHB1 ANKRD17 KLC1 KRT19 AP2A2 TEX10 HNRNPA3 RABAC1 SDC3 LBR TRPV4 EIF3F AURKA NUP155 VSIG8 PI4KA TIMM44 ARG1
PSMC3 DDX1 SERPINB12 PCBP2 TERF2 PSMG1 IPO7 PSMA6 BAG2 HLA-C EIF4G2 EEF1B2 PRP4K SNRPE FUBP3 MRPL15 CKAP4 PDHB INF2 GAR1 PPA2 FAM120A OGDHL LRRC1 H2AC1
KRT71 THOC6 ATP5PO SHLD1 FIP1L1 GFPT1 POF1B RPL31 STIP1 AKAP8 IARS1 SMU1 NDUFA5 CUL4B MRPL19 RPS3 TUBA4A UTP14A BCL2L2-PABPN1 APEH MPDZ MPP2 GNAO1 GATAD2A CSTA
ALDH3A2 IER3IP1 GOPC NAA38 UTP23 TNRC6B CAT CARS1 BABAM2 EIF4H DHX9 ZNF687 MED8 UTP3 AR H2AC19 SRPRA DDX49 POLR3D PSMA2 AP2B1 DSC2 RAB23 ATP2B3 SEC23A
SSR4 DNAJB1 RFC2 EPS15L1 ZWILCH CCNL1 STBD1 AARS1 ENO2 DPY30 MYO1E TGM1 EPS15 KBTBD6 SEPTIN2 BCL7C RPL28 MRPL43 TRIM28 MRPL23 NUP210 MAGT1 IDH3B DIS3 BCLAF3
EXOSC9 TUBB EIF3G BTF3L4 ZNF638 ADK ATP5PB AHCY KRT13 SMARCC2 CHUK FLNC LARP1 PSMB2 RPS6 RRM1 FASN RBM14 HSPA1B ASPH KRT73 KRT2 STOM C19orf53 LUC7L3
NOM1 TFB2M RUNX1 SNRPD3 EEF1A2 MRE11 PSMA5 EIF3L USP7 RPS6KA3 AAMP G3BP2 TUBA1A PPP3CB FIS1 FBRS PIP PRPH ATP2B4 DDX20 GM2A QPCT MRPS9 SH3BP1 UBR5
F7 SIK2 ZMPSTE24 UBA1 BLVRB CNOT12 ATAD3A ACTN2 GP1BB TUBA3C PRPF6 DDX39A SNRPA PDLIM5 GLRX3 EIF3E NELFCD LSM3 RPS7 EEA1 MAP3K11 CDC40 YWHAE NECAP2 GANAB
ESYT2 WDR11 TARS1 FLII POLD3 CTCF NUP50 KRT18 RPS15 LARP4B FEN1 MYH9 TTBK2 CTNND1 HNRNPDL RBM12 RPS9 KRT17 SULT1A2 YWHAQ STMN1 NR1H4 EIF4A3 PRKAG1 DIMT1
SRRM1 SRSF3 ARHGAP21 RSU1 EGFR HSD17B4 ACTN1 IGHG2 FAU GYS1 LPCAT1 TUBB3 GTF3C3 NOL4 HMGA2 SRSF4 HSPA4 ATP6V1H HDAC2 DNM2 HSP90AB1 TRIM25 GUF1 PALS1 YKT6
TENM3 MRPS6 YAE1 COPE G3BP1 BCAP31 SNRPA1 PRKCA RPS16 SEC24A RRBP1 RPS23 H2AC7 ZFP91 SERPINB4 LIG3 PYCR3 LENG1 CAMK1D DEK GRB2 ANXA4 CLU EIF4A2 TARDBP
RFC1 AP1B1 MDH2 RBM26 AP2M1 MTPN DBR1 FLNA HNRNPA0 PSMD12 SERBP1 AAK1 BRD2 MRPS14 PRPF39 SPIN1 LRFN4 SCAMP3 HADHB ACTB BRCA1 STXBP3 GTF3C1 KRT82 PSMB6
NOP58 GNAI2 BZW2 UCK2 NCOA2 ADD3 GART LRRC47 CAPRIN1 FN1 RANBP1 H1-0 AUTS2 OLA1 STAT3 KRT76 SRPK1 SPINDOC PTBP1 PGD EFCAB14 XAB2 RBMX AZGP1 MYL12A
CCT4 RAB11FIP5 RPL37 IGHG1 HNRNPUL2 SDCBP H2BC12L SRRM2 SEC24C MCM4 RAB15 HNRNPA1 TPP1 UBE2N KRT7 ARF6 YTHDF3 DDX39B MED31 TFCP2 IGSF21 GEMIN5 ACOT8 MRPS7 NACA
TOE1 CLNS1A ZC3H14 BTG1 CTSA KRT78 YBX1 DHX16 SNRPB2 DYNC1H1 SMARCA5 KRT16 KRT3 PSMD9 MBNL1 CBX3 RPS6KA2 CPSF6 MRPL18 CHCHD1 MCM3 PDIA3 ARFGEF2 ARR3 ABCD3
SART3 HSPH1 MGME1 NKAPD1 RPS4X GFPT2 CHLSN SAMD3 NAT10 PES1 DSG1 HSPA8 RBM8A UBE2M PRKCB CFL1 NOC4L TTLL12 MECOM RBM39 CDK1 M6PR ITGB1 GPKOW COPG2
GADD45GIP1 PSMC4 PAXX ATAD3C EXOSC4 HNRNPF SUPT5H H2AC12 HNRNPD HSPA9 PEBP1 RPS19 POLR2H CHCHD6 UBE2L3 SNAP23 PLIN3 IKBKE CLTB ACTC1 TFAM BET1 EWSR1 MLEC NEK9
MBP H2BC7 MTA2 CAVIN1 TARS2 GNA12 RPA2 MRPS31 ARK2N NRF1 PYCR1 TPM3 ZC3H11A KRT9 KRT6B NPM1 SFXN3 VTN FLOT1 ACTR1A RARS1 GDI2 PKN2 CUL2 CCDC9
RASAL3 CLASP1 SFPQ HNRNPM ATP6V1A FAF2 CTDP1 GFER TMEM109 PWP1 CASC3 ALB NDUFS1 HSPA4L IFI16 PPIA PGAM2 TNPO1 U2AF2 PPP1CC PAICS KHDRBS1 NELFA SLC1A5 HNRNPA2B1
PSMD7 SRSF11 PSMD11 SART1 GEMIN4 IGF2BP3 TNRC6C CLGN ALDOA XPOT SDHB RBBP6 KRT8 NUP188 COPB2 AURKB KRT14 KRT4 CPSF3 POP1 NMT1 GOLGA7 ZBTB14 YTHDF2 ALDH2
PFN2 ATP1A4 TUBA1C CTNNB1 LSM12 STAT5A PCGF3 KANK2 PRDX2 H2BC17 FERMT3 PFDN2 TSR1 EFTUD2
